Transcription factor: NFIB (nuclear factor I B)
Species: Homo sapiens
Database: ChEA3 tissue library, heart
Content: genes co-expressed with the factor in samples of this tissue

Co-expressed genes (300):
BMPR2, ZC3H12C, TCF4, HECW2, RBMS3, LPP, CALCRL, LNPEP, NFIA, DDX60L, CNOT6L, TMOD2, PIK3CA, FCHO2, PLD1, CRYBG3, SNX13, ELK4, KLF12, FNIP1, VCPIP1, STK3, MPDZ, RNF19A, ZNF585B,
PHC3, RFTN2, RICTOR, DDX60, CD109, RNF180, FAT4, VPS13C, APC, MGAT4A, LAMA2, MKLN1, MYO9A, CLK4, SCAF11, EMCN, DGKH, N4BP2L2, KIAA0825, RAPGEF2, SETX, HCFC2, UBR1, RASAL2, AKAP11,
CCDC144BP, YTHDC2, CCDC50, NLGN1, MYCBP2, FOXN2, MAP3K2, ZNF559, SPTBN1, SLK, FGD4, ASH1L, SETDB2, C3orf70, RGR, PARP14, FBXL3, ZFYVE16, ARHGEF12, ATE1, ZNF562, ARHGAP5, ZNF407, RASSF9, ATRX,
TRPM7, AHNAK, ZNF680, MACF1, BRD10, BDP1, SENP7, ITSN2, MYCT1, HECTD1, RP11-693N9.2, LCLAT1, EFCAB14, POU5F2, SECISBP2L, KATNAL1, SNTB2, TAS2R31, CD93, TAS2R20, CARD8, OMG, ATP8A1, OPHN1, LRRTM2,
PAG1, ZNF37A, SYCP2, CHD9, WDFY3, GLCE, KLHL24, AGO3, STAM2, CAV1, FOXO1, RAPGEF5, CADPS2, PDSS1P1, SPG11, IL1RAPL1, REV3L, PHLDB2, ANK2, ZNF619, UBR3, TMEM170B, ZBTB41, LNX2, PIK3CG,
ABCC9, ZEB2, EXOC8, MTMR10, TASOR, RAB30, LATS1, TMEM106B, ZYG11B, NUFIP2, STYX, PSD3, PDE10A, CEP350, SSH2, PCNX1, HOOK3, DENND1B, BLTP1, DMD, GCFC2, GUCY1A2, HIPK3, EBF2, MLH3,
SLC9C1, UTRN, CCDC7, STAG1, HERC1, TRMT9B, TNRC6B, WHAMMP2, ARFGEF1, CBX5P1, RALGAPA1, ZNF780B, NR3C1, RNF138P1, ZNF772, ZFX, PDE8A, HTN3, EEIG2, AKAP9, ATXN1, ARFGEF2, RORA, CCDC122, ARHGAP29,
ZBTB25, VPS8, RP11-211A18.2, PCDH9, STRN, ANKRD36C, GK5, ADGRB3, ST8SIA6, PREX2, ZHX1, ZBTB44, NHLRC2, GASK1B, SOS1, LRRC57, EXOC6B, APPL1, TAS2R14, POLK, DPY19L1P1, EBF1, AKAP6, TACC1, QKI,
INPP4B, PURA, ABCA6, LAMA4, ATP11B, ZNF91, ATAD2B, ANKAR, PCM1, C6orf163, PTPRB, ZMYM6, SLC35F5, GDAP2, CTNNA3, EPPIN, RP11-330C7.3, ZNF654, DLC1, AGBL3, MTUS1, QTMAN, EEA1, CLN5, SEPSECS,
LDLRAD4, ZFP3, PHACTR2, INO80D, GLIPR1L2, FBXW7, MTMR9, TAS2R50, SOS2, RP5-1049G16.4, NCOA2, PGBD2, SCN7A, GVINP1, XIAP, DNAJC13, FAM135A, DNAAF9, GJA1P1, SHOC1, RP11-203I2.2, GPR18, FILIP1, MORC3, CCDC102B,
NLRC3, SULT1B1, TMEM212, NR3C2, DST, KMT2E, LIN7A, GAS2, ARL15, ZBED6, LTN1, SMG1P3, TBL1XR1, PDLIM5, ATM, UBN2, PEAK1, FAABTP, NPHP3, MEF2A, ARMC2, GPR137C, ZC3H11D, ZNF704, SFMBT2,
RP11-225N10.3, SMARCA2, OR11A1, CDH5, HEATR5B, IKZF2, GNPDA2, TCEANC2, PLEKHF2, VPS13B, NR2C2, CPEB3, NR5A2, BIRC6, DOP1A, ALS2, ZSCAN30, C9orf72, RPL12P24, PLEKHG1, FPGT, ERG, NEGR1, ZNF518B, MAPK6P3
